Organism: Rattus norvegicus
Source: Alliance of Genome Resources disease annotations
Evidence codes: IAGP association of genotype and phenotype; IDA direct assay; IEA electronic annotation; IEP expression pattern

Associated genes (11):
- Avpr2 (arginine vasopressin receptor 2): implicated via orthology, IEA based on AVPR2 (Hsa), Avpr2 (Mmu)
- Scnn1a (sodium channel epithelial 1 subunit alpha): implicated, IDA PMID:16332930
- Stim1 (stromal interaction molecule 1): implicated, IAGP PMID:26574044
- Grn (granulin precursor): implicated via orthology, IEA based on Grn (Mmu)
- Slc4a4 (solute carrier family 4 member 4): implicated, IDA PMID:12944321
- Uox (urate oxidase): implicated via orthology, IEA based on Uox (Mmu)
- Aqp2 (aquaporin 2): marker, IEP PMID:18296634 | implicated via orthology, IEA based on AQP2 (Hsa), Aqp2 (Mmu)
- Rnf40 (ring finger protein 40): marker, IEP PMID:21734099
- Aqp3 (aquaporin 3 (Gill blood group)): implicated via orthology, IEA based on Aqp3 (Mmu)
- Sirt1 (sirtuin 1): implicated via orthology, IEA based on Sirt1 (Mmu)
- Clcnka (chloride voltage-gated channel Ka): implicated via orthology, IEA based on Clcnka (Mmu)

Disease: nephrogenic diabetes insipidus
A diabetes insipidus that is characterized by a complete or partial resistance of the kidneys to vasopressin (ADH).
Identifier: DOID:12387
Synonyms: acquired nephrogenic diabetes insipidus; ADH-Resistant Diabetes Insipidus; Congenital Nephrogenic Diabetes Insipidus; Diabetes Insipidus Renalis; NDI; vasopressin-resistant diabetes insipidus
Parent terms: is a kidney disease; is a diabetes insipidus
Child terms with annotated genes: X-linked nephrogenic diabetes insipidus (1); nephrogenic diabetes insipidus type 2 (1)
